Organism: Candida tropicalis MYA-3404
Source: Gene Ontology annotations
Aspect: molecular function
Evidence codes: IEA electronic annotation

Genes annotated directly (2):
- RRD1 (peptidylprolyl isomerase): enables, IEA
- CTRG_06216 (peptidylprolyl isomerase): enables, IEA

Further genes annotated to more specific terms (1):
TIP41

GO term: phosphatase activator activity
Binds to and increases the activity of a phosphatase.
Identifier: GO:0019211
Parent terms: is a enzyme activator activity; is a phosphatase regulator activity
Child terms with annotated genes: protein phosphatase activator activity (1)
